Organism: Homo sapiens
Source: Enrichr library lncHUB lncRNA Co-Expression
Set type: genes whose expression correlates most with the named gene across public RNA-seq samples
Resource: https://amp.pharm.mssm.edu/lnchub/

Genes (100):
- ACTL6B (actin like 6B)
- AMER3 (APC membrane recruitment protein 3)
- AP3B2 (adaptor related protein complex 3 subunit beta 2)
- APLP1 (amyloid beta precursor like protein 1)
- ATP1A3 (ATPase Na+/K+ transporting subunit alpha 3)
- B4GAT1 (beta-1,4-glucuronyltransferase 1)
- BAIAP3 (BAI1 associated protein 3)
- BEX1 (brain expressed X-linked 1)
- BSCL2 (BSCL2 lipid droplet biogenesis associated, seipin)
- CALY (calcyon neuron specific vesicular protein)
- CAMK2B (calcium/calmodulin dependent protein kinase II beta)
- CAMK2N2 (calcium/calmodulin dependent protein kinase II inhibitor 2)
- CCDC184 (coiled-coil domain containing 184)
- CDK5R2 (cyclin dependent kinase 5 regulatory subunit 2)
- CELF3 (CUGBP Elav-like family member 3)
- CELF6 (CUGBP Elav-like family member 6)
- CEND1 (cell cycle exit and neuronal differentiation 1)
- CHGA (chromogranin A)
- CHRNB2 (cholinergic receptor nicotinic beta 2 subunit)
- CNIH2 (cornichon family AMPA receptor auxiliary protein 2)
- COX4I2 (cytochrome c oxidase subunit 4I2)
- CPLX2 (complexin 2)
- DISP2 (dispatched RND transporter family member 2)
- DLG4 (discs large MAGUK scaffold protein 4)
- DMRTC1 (DMRT like family C1)
- DMRTC1B (DMRT like family C1B)
- DPP6 (dipeptidyl peptidase like 6)
- DUSP26 (dual specificity phosphatase 26)
- EEF1A2 (eukaryotic translation elongation factor 1 alpha 2)
- EFNB3 (ephrin B3)
- FAIM2 (Fas apoptotic inhibitory molecule 2)
- FAM162B (family with sequence similarity 162 member B)
- FBLL1 (fibrillarin like rRNA 2'-O-methyltransferase 1)
- FIMP1 (fertilization-influencing membrane protein 1)
- FRRS1L (ferric chelate reductase 1 like)
- GNG3 (G protein subunit gamma 3)
- GPR162 (G protein-coupled receptor 162)
- GPRASP1 (G protein-coupled receptor associated sorting protein 1)
- HAND2 (heart and neural crest derivatives expressed 2)
- HNRNPUL2-BSCL2 (HNRNPUL2-BSCL2 readthrough (NMD candidate))
- INA (internexin neuronal intermediate filament protein alpha)
- JPH4 (junctophilin 4)
- KCNJ6 (potassium inwardly rectifying channel subfamily J member 6)
- KCNQ2 (potassium voltage-gated channel subfamily Q member 2)
- LIN7B (lin-7 cell polarity scaffold B)
- LRRC4B (leucine rich repeat containing 4B)
- MAP6 (microtubule associated protein 6)
- MAPRE3 (microtubule associated protein RP/EB family member 3)
- MARCHF4 (membrane associated ring-CH-type finger 4)
- MAST1 (microtubule associated serine/threonine kinase 1)
- MORN4 (MORN repeat containing 4)
- MPP2 (MAGUK p55 scaffold protein 2)
- NAP1L5 (nucleosome assembly protein 1 like 5)
- NLRP1 (NLR family pyrin domain containing 1)
- NYAP1 (neuronal tyrosine phosphorylated phosphoinositide-3-kinase adaptor 1)
- P2RX6 (purinergic receptor P2X 6)
- PAK3 (p21 (RAC1) activated kinase 3)
- PCBP3 (poly(rC) binding protein 3)
- PCSK1N (proprotein convertase subtilisin/kexin type 1 inhibitor)
- PHOX2B (paired like homeobox 2B)
- PRCD (photoreceptor disc component)
- PRLHR (prolactin releasing hormone receptor)
- PSD (pleckstrin and Sec7 domain containing)
- PTPRN (protein tyrosine phosphatase receptor type N)
- RALYL (RALY RNA binding protein like)
- REEP2 (receptor accessory protein 2)
- RIMBP2 (RIMS binding protein 2)
- RIPPLY2 (ripply transcriptional repressor 2)
- RNF112 (ring finger protein 112)
- RUNDC3A (RUN domain containing 3A)
- SCAMP5 (secretory carrier membrane protein 5)
- SCG5 (secretogranin V)
- SERP2 (stress associated endoplasmic reticulum protein family member 2)
- SEZ6L2 (seizure related 6 homolog like 2)
- SHF (Src homology 2 domain containing F)
- SLC22A17 (solute carrier family 22 member 17)
- SLC29A4 (solute carrier family 29 member 4)
- SLC35D3 (solute carrier family 35 member D3)
- SLC8A2 (solute carrier family 8 member A2)
- SMIM45 (small integral membrane protein 45)
- ST8SIA3 (ST8 alpha-N-acetyl-neuraminide alpha-2,8-sialyltransferase 3)
- SVOP (SV2 related protein)
- SYP (synaptophysin)
- SYT5 (synaptotagmin 5)
- TAGLN3 (transgelin 3)
- TCEAL5 (transcription elongation factor A like 5)
- TCEAL7 (transcription elongation factor A like 7)
- TERF2IP (TERF2 interacting protein)
- TH (tyrosine hydroxylase)
- TLCD3B (TLC domain containing 3B)
- TLX2 (T cell leukemia homeobox 2)
- TMEM179 (transmembrane protein 179)
- TMIE (transmembrane inner ear)
- TSTD2 (thiosulfate sulfurtransferase like domain containing 2)
- UCHL1 (ubiquitin C-terminal hydrolase L1)
- UNC79 (unc-79 subunit of NALCN channel complex)
- UNC80 (unc-80 subunit of NALCN channel complex)
- VAMP2 (vesicle associated membrane protein 2)
- YPEL4 (yippee like 4)
- ZNF540 (zinc finger protein 540)

Set: LINC00269
